# TSC1 (TSC complex subunit 1)

Organism: Homo sapiens
Source: ChIP-Atlas target genes
Method: ChIP-seq peaks within 1 kb of the transcription start site, averaged over public experiments; at most 1,000 genes are listed

Genes ranked by mean peak score (355):
CYP4F11, USP17L5, USP17L30, USP17L29, USP17L28, USP17L27, USP17L26, USP17L25, USP17L24, COL27A1, RFX2, ACHE, SYT15, LOC102724488, ANKRD18B, ACTR3C, RASD1, PROB1, PDZRN4, KIF26B, SEMA4F, ST3GAL1, TNFSF9, ADRA1A, RGS9BP,
SLC30A2, SFRP5, INA, ASXL3, CCDC184, ANKRD27, NPL, CFAP92, EHBP1L1, PYDC1, PHYHIPL, LTK, LRRC7, FAM78A, PRPH, ACAN, RASL10A, PDE4A, FFAR4, CPNE5, CHRD, NCCRP1, PCDH8, NODAL, ADRB3,
NBPF1, CBLN2, BMP8B, ALOX15, NFIX, NPPC, LRP2, KLHL35, HTRA3, HEY1, CRMP1, BTG4, RAB11FIP3, NKAIN2, GGTA1, GLIS1, SHISA6, KCNH1, SFRP4, PTPRU, FGR, DEF8, CHRM4, NIM1K, AMZ1,
KCNJ6, SCRT1, AK5, ZNF600, SYBU, PPM1L, MEX3D, ELFN2, MGAT5B, SPHK1, PLAGL1, NTMT1, GHSR, FIGLA, C9orf50, TTC3, SLC35F3, PIGP, ADRB1, SLC6A7, DPF3, CA7, BCL2, TMEM200B, ST8SIA1,
LRRK1, FLNC, BDNF, HBM, CASP2, TUBA4A, RFX6, GRAMD2A, CH25H, CDK5R2, STAC2, SPEGNB, SOX8, NEFM, CPT1A, CACNB3, BMP8A, ZSWIM5, SPTBN4, SLC25A48, PTGER3, CXCL14, BLVRB, SORCS3, HID1,
GLIPR2, FAM53A, VSTM2B, SLC6A1, SEPTIN3, SECTM1, GALNT18, ENTPD3, CLDN11, PODXL2, CTDSP1, RTN4RL2, RETREG1, IFNL4, GJB6, COLEC12, HPCAL1, EGR4, CLEC2L, AMER2, ZFYVE27, SYT12, P2RX2, NT5C1A, HES7,
CBFA2T3, BEGAIN, PPFIA3, FAM135B, DOCK10, CGB7, CD8A, MGAT4D, GLIS2, FRMD3, EZH1, CAMK2B, ADARB1, ACSL1, GRM2, FAM237B, SLC9A2, COXFA4L2, HS3ST6, EGFLAM, PRLHR, PIGZ, GPR180, CRYL1, C1orf167,
CPEB1, ZEB1, RASSF1, PTGDR, IL17D, GRIN2C, GHR, WNK4, PFKFB3, LZTS1, VENTX, ULBP1, TAFA2, OTOP2, LTBP4, ECEL1, SMIM32, RGMA, GDNF, ELOVL3, AQP5, RHOB, MKX, GALNT9, CYP27B1,
CA10, SLC6A3, LTBP2, GRP, TANGO2, PDGFB, GPR62, CFAP184, ARVCF, USH1G, TNFRSF19, TAFA4, SHISAL2A, SCGB3A1, PLEC, IGSF21, EFNA1, PPP1R3D, POM121L2, OXTR, NBEA, MAB21L1, FRMPD1, FNDC5, FAM217B,
CPM, WNT2B, WNT10B, MICAL3, FAM107A, ERICH5, EPHB2, CFAP299, RESP18, MEOX2, KCNJ4, EPHA8, EPHA7, RCSD1, MYF6, MCAM, LYSMD2, LMO1, IL11, GPC5, GMPR, PGR, PADI2, DOK6, PLCE1,
LRRC73, DHX40, CNIH3, TET2, SLC6A17, RNPEPL1, GRIN1, GALNT16, DLEC1, ACTA1, RIPK4, NKD1, MXI1, CCND3, ZNF250, TOX2, RCAN1, PALM3, LY6H, GCGR, CXCL12, C1QL1, TBX21, PLPP4, NTRK1,
HTRA1, GRIA2, SLC6A2, PRRT4, PLEKHG1, UTS2R, TAC1, NPW, FGF8, DPP4, TJP1, RGS6, PLCG2, ARID5A, YAF2, RASGRP1, PDE4B, PARM1, NEFH, LBH, GRIN3B, TRIL, SOX18, RIN3, RGS10,
NFATC1, EXOC6, CABP7, BBS5, SLC1A4, MAPRE2, MATCAP1, RAPGEF4, OSBPL3, MT3, ABR, METTL24, CNR1, BRINP2, BOC, ARHGAP20, KCNQ1, FGF14, TMOD1, SLC9A3, RNF227, REEP6, OAF, CRISPLD2, AIFM3,
SLC10A4, NBL1, BIK, SNTA1, PPP1R9B, PDE2A, KCNC1, FMNL1, SMIM43, RRAD, PRKCE, CGREF1, SAMD11, NPAS2, ICAM1, ATP2A3, TMEM54, TMEM176B, TMEM176A, SORCS2, GDA, SYNPR, FAM184B, IHH, FGF11,
SUSD5, SLIT1, SYCE2, IGFBP3, UNK
